# RIO kinase family (RIOK)

Organism: Homo sapiens
Source: HGNC gene groups

The RIO family was first identified as a group of proteins containing the conserved RIO domain, named based on the founding member of the family, yeast Rio1 (right open reading frame 1). The RIO domain contains a discernible kinase signature, but otherwise exhibits little sequence similarity with conventional protein kinases. References: PMID:16182620.

Members (3):
- RIOK3 (RIO kinase 3)
- RIOK2 (RIO kinase 2)
- RIOK1 (RIO kinase 1)

Identifier: HGNC group 3632
